Disease: Contrast - Induced Nephropathy
Species: Homo sapiens
Database: DisGeNET, all sources
UMLS: C4055183
Class: Disease or Syndrome

Score below 0.1, mostly text-mined (19):
CST3 LCN2 ALB CRP GABPA NFE2L2 SERPINC1 ACE IL10 REN SLC22A2 TNF XK FGF23 PDE5A ADIPOQ GDF15 NLRP1 FGF21
